Organism: Homo sapiens
Source: Harmonizome dataset HMDB Metabolites of Enzymes
Set type: metabolite
Association: protein-metabolite associations by manual literature curation
Measurement: association by literature curation

Genes (34):
LIPE, CPT1A, CD36, CETP, MGLL, PNPLA3, CPT2, PNLIPRP1, PNLIP, MOGAT1, CES1, LIPA, DGAT1, APOE, CEL, APOC3, APOA4, LIPF, LIPG, LPL, APOA5, CPT1B, MOGAT2, LIPC, PNLIPRP2,
MTTP, PNPLA4, SLC27A1, MOGAT3, APOB, DGAT2, P4HB, PLB1, APOA1

Set: TG(20:3(5Z,8Z,11Z)/20:4(8Z,11Z,14Z,17Z)/20:3n6)
Link: http://www.hmdb.ca/metabolites/HMDB51325
